Organism: Candida tropicalis MYA-3404
Source: Gene Ontology annotations
Aspect: cellular component
Evidence codes: IEA electronic annotation

Genes annotated directly (1):
- SUI2: part of, IEA

GO term: eukaryotic translation initiation factor 2 complex
Complex of three heterogeneous polypeptide chains, that form a ternary complex with initiator methionyl-tRNA and GTP. This ternary complex binds to free 40S subunit, which subsequently binds the 5' end of mRNA.
Identifier: GO:0005850
Synonyms: eIF-2; eIF2
Parent terms: is a protein-containing complex; part of cytoplasm
